Organism: Mus musculus
Source: Mouse Genome Informatics, Mammalian Phenotype annotations of single-gene genotypes

Genes whose perturbation gives this phenotype (11):
- Slc4a11 (solute carrier family 4, sodium bicarbonate transporter-like, member 11): Slc4a11<tm1Boet>/Slc4a11<tm1Boet> PMID:20185830
- Cldn4 (claudin 4): Cldn4<tm1.1Yham>/Cldn4<tm1.1Yham> PMID:23284964
- Kcnk5 (potassium channel, subfamily K, member 5): Kcnk5<Gt(pGT1.8TM)1Gray>/Kcnk5<Gt(pGT1.8TM)1Gray> PMID:15141089
- Umod (uromodulin): Umod<tm1Kuma>/Umod<tm1Kuma> PMID:24324041; Umod<tm1Xrw>/Umod<tm1Xrw> PMID:17898038; Umod<Urehd1>/Umod<+> PMID:23748428
- Tfcp2l1 (transcription factor CP2-like 1): Tfcp2l1<Gt(pLSABetageo)1Sjt>/Tfcp2l1<Gt(pLSABetageo)1Sjt> PMID:17079272
- Mmut (methylmalonyl-Coenzyme A mutase): Mmut<tm1Pai>/Mmut<tm1.1Mrb> PMID:27519416
- Slc5a2 (solute carrier family 5 (sodium/glucose cotransporter), member 2): Slc5a2<tm1Lex>/Slc5a2<tm1Lex> PMID:23149623
- Stub1 (STIP1 homology and U-Box containing protein 1): Stub1<tm1Cpat>/Stub1<tm1Cpat> PMID:29242247; Stub1<em1Schiz>/Stub1<em1Schiz> PMID:29242247
- Cldn7 (claudin 7): Cldn7<tm1Yche>/Cldn7<tm1Yche> PMID:19759267
- Wnk4 (WNK lysine deficient protein kinase 4): Wnk4<tm1Pfi>/Wnk4<tm1Pfi> PMID:22550170
- Clcnkb (chloride channel, voltage-sensitive Kb): Clcnkb<em1Haca>/Clcnkb<em1Haca> PMID:27421685

Phenotype: increased urine chloride ion level
abnormally large amounts of chloride ion in the urine
Identifier: MP:0011459
Synonyms: increased urinary chloride
Parent terms: is a abnormal urine chloride ion level
